Organism: Mus musculus
Source: miEAA, GO Annotations indirect mature

microRNAs (21):
mmu-miR-129-5p, mmu-miR-149-5p, mmu-miR-155-5p, mmu-miR-17-5p, mmu-miR-181b-5p, mmu-miR-185-5p, mmu-miR-1943-5p, mmu-miR-19b-3p, mmu-miR-203-3p, mmu-miR-216b-5p, mmu-miR-26a-5p, mmu-miR-301b-3p, mmu-miR-3064-3p, mmu-miR-3074-2-3p, mmu-miR-30b-5p, mmu-miR-3108-5p, mmu-miR-335-5p, mmu-miR-3470a, mmu-miR-3473a, mmu-miR-541-5p, mmu-miR-882

microRNA set: somatic hypermutation of immunoglobulin genes (GO:0016446)
